negative regulation of vesicle fusion
Gallus gallus, Gene Ontology annotations

Any process that stops, prevents, or reduces the frequency, rate or extent of vesicle fusion.

Identifier: GO:0031339
Synonyms: down regulation of vesicle fusion; down-regulation of vesicle fusion; downregulation of vesicle fusion
Parent terms: is a negative regulation of organelle organization; is a regulation of vesicle fusion; is a negative regulation of transport
Regulates: negatively regulates vesicle fusion
Child terms with annotated genes: negative regulation of SNARE complex assembly (1)
Aspect: biological process
Evidence codes: IEA electronic annotation

Genes annotated directly (1):
- ABHD17A (abhydrolase domain containing 17A): involved in, IEA

Further genes annotated to more specific terms (1):
ANKRD27
